# positive regulation of fatty acid oxidation

Organism: Sus scrofa
Source: Gene Ontology annotations
Aspect: biological process
Evidence codes: IBA biological aspect of ancestor; IEA electronic annotation

Any process that activates or increases the frequency, rate or extent of fatty acid oxidation.

Genes annotated directly (3):
- KLHL25 (kelch like family member 25): involved in, IBA; IEA
- MLYCD (malonyl-CoA decarboxylase): involved in, IEA
- PPARA (peroxisome proliferator activated receptor alpha): involved in, IEA

Further genes annotated to more specific terms (5):
ABCD1 ABCD2 IRS1 IRS2 TWIST1

Identifier: GO:0046321
Synonyms: up regulation of fatty acid oxidation; up-regulation of fatty acid oxidation; upregulation of fatty acid oxidation
Parent terms: is a positive regulation of fatty acid metabolic process; is a regulation of fatty acid oxidation
Regulates: positively regulates fatty acid oxidation
Child terms with annotated genes: positive regulation of fatty acid beta-oxidation (5)
